GO term: kinesin complex
Species: Aspergillus nidulans FGSC A4
Database: Gene Ontology annotations
Description: Any complex that includes a dimer of molecules from the kinesin superfamily, a group of related proteins that contain an extended region of predicted alpha-helical coiled coil in the main chain that likely produces dimerization. The native complexes of several kinesin family members have also been shown to contain additional peptides, often designated light chains as all of the noncatalytic subunits that are currently known are smaller than the chain that contains the motor unit. Kinesin complexes generally possess a force-generating enzymatic activity, or motor, which converts the free energy of the gamma phosphate bond of ATP into mechanical work.
Identifier: GO:0005871
Parent terms: is a microtubule associated complex
Child terms with annotated genes: minus-end kinesin complex (1)
Aspect: cellular component
Evidence codes: IBA biological aspect of ancestor; IEA electronic annotation

Genes annotated directly (1):
- ANIA_08563 (uncharacterized protein): part of, IEA

Genes annotated directly: part of, IBA (10):
uncB, kipB, ANIA_05343, kipA, ANIA_06875, klpA, ANIA_03721, ANIA_03124, uncA, nudE
